ZBTB5 (zinc finger and BTB domain containing 5)
Homo sapiens, ChEA3 tissue library, endocrine glands

Content: genes co-expressed with the factor in samples of this tissue

Co-expressed genes (300):
PRDM9, AC011406.2, RPL7P25, SPATA31E1, AC069282.6, RP11-288K12.1, MAPK8, NAA30, RP13-1056D16.2, RP11-89B16.2, SP9, WFIKKN1, CFAP77, AC009237.10, FAM90A17, SLC6A19, KRT17P1, SLC22A14, FO538757.2, RP11-216N14.5, IL13, SRY, SLC32A1, CTC-360J11.4, TRIM43,
KRT18P39, RP11-382J24.2, TTC39DP, AIFM1P1, KARS1P1, CICP8, OR7E105P, AC010522.1, CALHM3, ADORA2BP1, RP11-126O22.11, OR4A16, SPACA1, NPAP1P6, CICP11, RFPL4AP1, RP11-1378G18.1, TSBP1, OR11K2P, OR2J4P, MTND1P20, GAGE12C, GAGE12D, SMPD4P2, RP11-1060J15.5,
SSU72P6, HMX2, PURG, DNM1P49, NBPF7P, PRR30, SSU72L5, USP17L22, RP11-347C12.12, PRELID3BP10, RP11-219G17.6, RP11-716A19.3, AC006509.4, CICP23, RP11-163O19.11, CEACAM18, CICP22, SHMT1P1, UCMA, KRT74, TPT1P11, THUMPD1P1, GOLGA8EP, RP11-5N19.3, UNC93B2,
KIR2DS4, SEPTIN7P1, OR2M7, TRBV7-9, OR2M5, SSU72L4, RPS24P16, RP11-433P17.1, CTD-3236F5.1, KRTAP10-7, GPR137B, S100A7A, YPEL5P2, SPACA3, SLC28A1, POM121L12, TMEM256P1, RP11-564C4.4, FOXD4L5, WFDC12, TECRP2, H2BW2, BCRP6, RNF151, PGAM4P2,
RP11-674I16.1, RP11-345P4.11, UOX, KIR3DP1, RPL23AP4, HPSE2, HAPLN4, TTTY25P, UROC1, DPP8, FIG4, VSTM2B, AKR1B1P6, CIMAP1D, RP11-356C4.6, RP11-4M23.4, RP11-536P16.4, NUDT19P5, CTD-3148I10.9, RP11-102M11.1, AK4P5, TSN, MARCKSL1P1, CHRNA2, HTR4,
PYDC1, AC092159.1, RP11-90H3.1, CT45A1, ANKRD53, RP11-293B20.2, USP17L16P, RP11-281O15.7, TM9SF4, CYP2A7P1, ZBTB21, PDLIM1P3, RP11-440J4.2, RP11-344L13.1, AP000350.8, FECHP1, PRAMEF6, ZNF48, PDCD6IPP1, HMGN2P30, RP11-4K3__A.3, GOLGA2P8, IMPDH1P11, CCDC87, GPR32P1,
KRT8P40, PLPPR5, RP11-241F15.5, ABCD1P2, TMED7, KRTAP10-3, SLC25A40, TBC1D21, CTB-96E2.2, ABC14-864958H18.2, PGLYRP1, CYP2C59P, RP11-414H17.2, RP11-536P16.8, AC006461.2, POTED, RP11-333A23.2, CTC-523E23.10, GOLGA8DP, PPP2CB, ANKRD26P3, ODF4, RBPJP6, HCFC2, PROX2,
OXSR1, RP11-56P9.10, ZFRP1, RP11-262H14.5, CICP26, SP4, RP1-290I10.2, SUCO, PNPLA8, ADAM6, RP11-371E8.2, SLC22A8, MYBPHL, KRTAP6-3, RAF1, AC007322.3, AC010141.1, HPS3, RP11-640N20.8, AKR1C8, B3GALT2, IGLV3-13, EOMES, CUL3, CAPN14,
KB-1396H2.2, RP11-129B9.2, MAP2K1, GLDCP1, SNX13, KRT16P1, RP11-708L7.9, ARHGAP12, KDSR, RP11-667F9.1, GFRA3, TAS1R1, ATXN1L, RFX8, KRR1P1, TBC1D15, USP17L9P, RP5-877J2.1, RP1-232L24.4, CYP2C9, VCPIP1, NPY2R, ZNF263, STARD4, RPS18P9,
CDK5R1, PIEZO1P2, RPS4XP19, MTATP6P30, VPS45, RPL36AP15, ATP6V1A, RMND5A, MAP3K2, OR2L8, PLAGL2, ICE1, ARHGAP32, THAP12P5, FZD9, GOT2P2, POLG2, MESP1, CABP1, RP1-102E24.9, IRS2, AC010150.1, CDC23, ZIC5, MTCYBP14,
KCNV2, INTS4P2, MARK2P15, PTGFR, CCL27, SLC10A1, SERINC1, TNPO1, FKBP15, RP11-467J12.2, RP11-400K9.2, PGGT1B, CRY1, TYW3, KIR3DL1, BCRP7, OR1X5P, NCOA3, TUBB8P3, PSMC1P13, FAM90A12, MAGEB6B, SEPHS1P1, PHB1P15, AL109923.1,
KCTD6, CUBNP1, GRPEL2P3, RP11-883G10.1, RP11-104C4.2, AGL, RABIF, FAM90A5, DPH2, MTCO3P30, KRT18P50, BICRAL, GXYLT1P6, MRPS31P1, USP33, TERF1P5, AL133244.1, ADCY10, OCRL, SYS1, CH507-152C13.4, TOX, GALR3, XRCC6P4, TENT4A
